ZNF766 (zinc finger protein 766)
Homo sapiens, ChEA3 tissue library, muscle

Content: genes co-expressed with the factor in samples of this tissue

Co-expressed genes (300):
SLC38A6, ZNF765, CCDC90B, ZNF426, MPLKIP, EFCAB11, ZNF347, ZNF490, TSPAN10, ZNF829, ZNF101, USP8, ZNF225, ZNF665, KRABD5, ALG14, FAM227A, EIF4E, LRRC57, ALPK1, ZNF675, ZNF667, ZNF557, ZNF506, DISP2,
ZNF562, DNAAF1, TRIM73, ZNF891, GPALPP1, ZNF430, ZFP14, CA5A, RP11-111M22.2, ALG11, SLC35E3, METTL6, ZNF26, DNTTIP2, ZNF527, SLC27A5, PPP5D1P, ZNF382, WHAMMP3, CCDC171, ZNF470, C2orf81, ZNF200, FAM221A, NPFFR1,
DZANK1, ZNF674, PUS7L, TSLIG3C, ZNF583, ZNF793, DNAL1, CYP4F8, CATSPERG, ZNF713, CNOT2, SLC44A3-AS1, MAP3K13, NIBAN3, SLC13A5, SSTR2, OR7D2, ZNF383, LILRA2, ZNF788P, ZBTB8B, NME7, ZC3H12D, SFT2D2, SLC26A8,
MTO1, RP11-169L17.3, MTCO1P25, RP5-1000K24.2, HINFP, RP11-307A17.2, CDKL5, RASEF, SIGLEC10, ZBTB8A, SPN, EFHC1, NANOG, SPINK9, ACBD7, TRAPPC2, MRPS17P1, CA5B, LRRC74B, HELB, FAAP24, TAT, ZKSCAN3, CCDC148, AC110926.4,
KIR3DX1, ZFP82, LYPD5, CCDC30, ZNF626, TBC1D32, MACC1, ANKUB1, NAPG, ZNF429, ODF2L, C15orf40, DLEU1, ZNF487, C12orf76, ZNF37A, GOSR1, SACK1F, RP11-10O17.1, TEX9, CRYBB2P1, RILPL2, ZNF483, EYS, TCF23,
PAAF1, TYW5, METTL2B, ZNF791, PYHIN1, ZNF716, ATP9B, RP11-47I22.4, NEDD4, KIF6, LRRD1, NOX5, HERC2P8, GFI1B, ZNF396, PPIP5K2, SLFN12L, KIN, HERC2P5, ZNF493, FRRS1L, ZNF585A, TMEM68, IKZF3, ZNF37BP,
RP11-226E21.4, CACNA1A, ZNF850, STRC, SLC19A4P, MTRFR, RPAP2, RNFT2, HLA-L, ZNF8, RP11-124L9.2, HSD17B2, RP11-455G16.1, ZNF345, ADGRF1, C12orf60, OLA1P3, ZNF780A, ASB3, GPR82, FSIP2, KCNJ15, LINC02898, CASP8, WDPCP,
KLRD1, TCAF2, PRDM7, THUMPD1, IDO2, KIAA2012, ADAMTSL3, WDR31, DNAH7, FAM228B, SCIN, ORC4, ZNF224, RP11-203I2.2, SHPRH, SLC28A2, C4orf36, NOPCHAP1, NCMAP, KYNU, AC008072.1, IYD, MORN3, MCM9, OLA1P2,
PEX26, CLN5, ZNF717, MTAP, ANXA13, BCAS4, SPEF2, PDE6A, PLPP2, SH2D3A, YWHAQP5, PDE12, RRN3P1, AC073065.3, CTC-281F24.3, CYP3A5, CCL28, MARVELD3, ZNF519, CCR4, ZDHHC15, GALR1, AC156455.2, TPTE2P2, MOBP,
HYKK, KIAA1328, ZNF431, CCDC122, SULT1B1, C4BPB, SPATA6L, FRK, ZNF611, TMEM212, RAD51D, ZNG1F, AFG2A, LCLAT1, REDIC1, PBOV1, CFAP69, MCF2L2, INTU, CREG2, CCDC125, CCDC144BP, CCDC144CP, AL023806.1, EFCAB3,
HRG, ZNF773, TPH2, UGT1A1, TRPM3, CCDC144A, GYG2P1, SFXN2, CFAP92, C2orf92, RP11-153I24.5, KPNA5, CEP43, MYT1L, HTN3, NWD1, METTL8, CTB-134H23.3, SLC35A3, ZSCAN30, RP11-153M7.3, ZNF70, ZNF480, UNC80, AK9,
CFAP97D1, GNRHR2, ITK, TTC39B, NOS2P3, FAM241A, FER1L5, PLEKHD1, SHC4, ZNF549, C9orf85, TPK1, NANOGP1, CFAP54, ZNG1A, SLC6A20, RP11-536C10.3, TRNT1, CAPS, ZNF19, ASTN2, OPHN1, RP11-15G8.1, FTO, SLC14A2
